endoplasmic reticulum mannose trimming
Rattus norvegicus, Gene Ontology annotations

Any protein alpha-1,2-demannosylation that takes place in the endoplasmic reticulum quality control compartment (ERQC).

Identifier: GO:1904380
Synonyms: ER mannose trimming; ER protein alpha-1,2-demannosylation; protein alpha-1,2-demannosylation in endoplasmic reticulum; protein alpha-1,2-demannosylation in endoplasmic reticulum quality control compartment; protein alpha-1,2-demannosylation in ER; protein alpha-1,2-demannosylation in ER quality control compartment
Parent terms: is a protein alpha-1,2-demannosylation
Aspect: biological process
Evidence codes: IEA electronic annotation; ISO sequence orthology

Genes annotated directly (4):
- Edem2 (ER degradation enhancing alpha-mannosidase like protein 2): involved in, IEA; ISO
- Man1b1 (mannosidase, alpha, class 1B, member 1): involved in, ISO
- Edem1 (ER degradation enhancing alpha-mannosidase like protein 1): involved in, IEA; ISO
- Edem3 (ER degradation enhancing alpha-mannosidase like protein 3): involved in, IEA; ISO
